GO term: enamel mineralization
Species: Bos taurus
Database: Gene Ontology annotations
Description: The process in which calcium salts, mainly carbonated hydroxyapatite, are deposited in tooth enamel.
Identifier: GO:0070166
Parent terms: is a tooth mineralization; part of amelogenesis
Aspect: biological process
Evidence codes: IBA biological aspect of ancestor; IEA electronic annotation; ISS sequence or structural similarity

Genes annotated directly (5):
- AMELX (amelogenin, X-linked): involved in, IBA
- AMELY (amelogenin, Y-linked): involved in, IBA
- FAM20A (FAM20A golgi associated secretory pathway pseudokinase): involved in, IBA; IEA
- FAM20C (FAM20C golgi associated secretory pathway kinase): involved in, IBA
- STIM1 (stromal interaction molecule 1): involved in, ISS
